Organism: Homo sapiens
Source: Harmonizome dataset GO Biological Process Annotations 2025
Set type: biological process
Association: gene-biological process associations from curated gene annotations
Measurement: association by literature curation

Genes (9):
- TRAF5 (TNF receptor associated factor 5)
- RNF31 (ring finger protein 31)
- TANK (TRAF family member associated NFKB activator)
- ITGA5 (integrin subunit alpha 5)
- ITGB1 (integrin subunit beta 1)
- CD40 (CD40 molecule)
- TRAF6 (TNF receptor associated factor 6)
- CD40LG (CD40 ligand)
- TNIP2 (TNFAIP3 interacting protein 2)

Gene list: CD40 signaling pathway
A series of molecular signals initiated by the binding of the cell surface receptor CD40 to one of its physiological ligands, and ending with regulation of a downstream cellular process, e.g. transcription. (Gene Ontology, GO_0023035)
Link: http://amigo.geneontology.org/amigo/term/GO:0023035
